vibrissa arrector pili muscle
Mus musculus, Alliance of Genome Resources curated wild-type expression

Identifier: EMAPA:26771
Synonyms: sinus hair arrector pili muscle
Parent terms: is a integumental system muscle; part of vibrissa
Aspect: anatomical structure

Genes expressed here (1):
- Cdh15 (cadherin 15): (TS24, RNA in situ) PMID:9675053
